# ammonium channel activity

Organism: Pseudomonas aeruginosa PAO1
Source: Gene Ontology annotations
Aspect: molecular function
Evidence codes: IBA biological aspect of ancestor; IEA electronic annotation

Enables the energy-independent facilitated diffusion of ammonium through a transmembrane aqueous pore or channel.

Genes annotated directly (2):
- amtB (ammonium transporter): enables, IEA; IBA
- PA3039 (transporter): enables, IEA

Identifier: GO:0008519
Parent terms: is a channel activity
